Gene set: arterial endothelium
Species: Homo sapiens
Database: Harmonizome dataset TISSUES Text-mining Tissue Protein Expression Evidence Scores
Set type: tissue
Association: protein-tissue associations from automated text-mining of biomedical literature
Measurement: association by text-mining

Genes (240):
NOS3, EFNB2, ATL3, ACVRL1, DLL4, EPHB4, VCAM1, ICAM1, KNG1, SELE, TMEM100, HSPD1, BMX, CAV1, SMPD1, EDN1, PRR16, TNF, OLR1, NOTCH1, BMPR2, GJA5, VWF, NSF, GJA4,
CKAP4, ARID2, EMCN, FGF2, HEY2, ACE, CDH5, PTPRM, VEGFA, CAT, NR2F2, DECR1, ALB, SELP, PLG, NRP1, GNA14, AKT1, TGFB1, PDGFB, LARS1, BMP10, RTN4, GCH1, EPHB2,
RBPJ, HSPBP1, FN1, MFAP2, DEPP1, SEC31A, PDGFC, F8, UBE2D3, NAPA, DEPDC1, CCL2, SLC38A1, ESAM, CRP, NOTCH4, HSP90AA1, ROBO4, CCM2, GOLGA5, TXNRD3, SOX18, TXNRD1, EPHA1, E2F8,
CRAT, NOSTRIN, PES1, GIPC1, NQO1, GUCY2C, NPR1, NOX5, SOD2, BMP4, SIRT1, VASH2, RAB12, ATP2A3, IL1B, BANF1, APOE, HSPA14, EPAS1, VTI1B, SERPINE1, HCAR2, LAMP1, RAPGEF3, NFKBIA,
SLC38A2, PROCR, GDI1, INS, ERN1, CYP27A1, ECE1, FASLG, APLN, STAT3, HBA1, DLL1, PHACTR1, MFAP5, HBA2, HTR2B, JAG1, GDF2, CX3CL1, THBD, CX3CR1, TFAM, PARD3, KLF3, APOB,
SORT1, STAT5A, CXCL12, EPHA6, CPB1, FTL, GJA1, CXCL8, EPHA8, NUF2, STX4, KDR, FTH1, PRAC1, ADM, HIF1A, NRP2, GLB1, FLT1, APOA1, BTRC, MPO, SCARB1, PDCD10, TICAM1,
SLC38A5, CXCR2, HEY1, DLK1, JUN, ANGPT1, SCARB2, NPPA, ID1, MIR21, EFNB1, PDE2A, EVC, NCOR2, SIRT2, F3, EPHB6, NFKBIB, CD36, C2, IKBKE, IL6, PLAT, HOXD3, SDC2,
SERPIND1, PTGIR, NFE2L2, RALB, ANGPT2, CD68, BDP1, PPARA, PLA2G1B, SDC4, CASP3, BMP2, EGR1, VASH1, CADM1, NT5E, CCNC, RCHY1, CXCL16, HSPA4, CCL3, STX6, EGFL7, SNRPD1, UBA1,
CYB5R3, ESR1, KEAP1, MIRLET7B, KRIT1, STAT5B, MIR214, EFNA3, ANXA5, UBE2D2, EPHA4, SCARF1, TPH1, RAB2A, CDT1, TNFRSF4, PTPRB, ABCG1, AGTR2, ADORA2A, HMMR, MAP3K7, CPM, PPARG, PPARD,
TNFRSF10A, RAC3, PLAU, RAC1, SPINT1, MEOX2, EPHB1, PDE3B, TRAF2, PRDX5, NAMPT, PINX1, ABCC6, ITGB1, PROC
